# Tip endothelial cell, Lung, Renal adenocarcinoma

Organism: Mus musculus
Source: CellMarker 2.0
Tissue: Lung
Condition: Renal adenocarcinoma

Marker genes (3):
- Esm1 (endothelial cell-specific molecule 1): experiment (PMID 34133923)
- Lxn (latexin): experiment (PMID 34133923)
- Trp53i11 (transformation related protein 53 inducible protein 11): experiment (PMID 34133923)

Papers: Tumor vessel co-option probed by single-cell analysis. Cell reports 2021 (PMID 34133923)
